Transcription factor: CGGBP1 (CGG triplet repeat binding protein 1)
Species: Homo sapiens
Database: ChEA3 tissue library, lymphatic
Content: genes co-expressed with the factor in samples of this tissue

Co-expressed genes (300):
TIA1, SF3B1, PCMTD2, ARGLU1, SRSF11, LUC7L3, CLK1, HNRNPH1, C2CD5, ZNF655, PPP4R3A, TTC14, SLC25A36, CLK4, CERKL, CREBZF, IRAK4, ZBED5, INTS6L, PRP4K, TRMT13, CASD1, CCDC39, PRPF38B, ANAPC4,
RFXAP, PSIP1, RAD21, SRSF10, CH507-9B2.9, PNISR, PPWD1, MSL2, PHC1, PPP4R3B, RSRP1, PRPF39, ZNF266, USP32P1, SUZ12, FAM111A, CEP85L, UBP1, LBR, AGL, IFT80, EVI2A, ANKRD49, MATR3, SRSF6,
ORMDL1, SRSF1, MARCHF7, ZRANB2, TAF7, WDR48, DCAF8, CPSF7, ZC3H11A, DDX5, RBL2, PPM1B, SUPT7L, HP1BP3, IKZF5, BIRC2, MIS12, THOC1, XPO1, SEC31B, OGT, SRSF2, FAM78A, ZNF224, STX16,
ENTHD1, SRSF3, PUM2, KRT17P2, POLI, PHF11, YTHDC1, ZBTB2, DZIP3, RBM39, LUC7L2, AHSA2P, C6orf62, SEPTIN1, DCAF17, GOLGA6L9, ILF3, LCK, BMI1, LBH, RCOR3, USP32P2, PRL, EEF1G, FAM76B,
DGKA, DYNLT2, CEP57, ALG6, MSL3, TRBV23-1, SENP6, THAP12, CDC7, ZAP70, NKTR, RBM22, EZH1, C21orf140, SNX1, EIF3E, HNRNPDL, NUP50, DGKZ, ZNF558, DEF6, RBM6, LRRC39, PHF10, RANBP6,
SLC7A6, RCBTB1, FNTA, RPS17, SFPQ, RP11-488L18.4, PCMTD1, RBM26, STT3B, MFSD8, CPSF6, SLC35E2B, ETS1, SETDB2, PGGHG, GRAP2, TNFAIP8, THEMIS, RP4-635E18.9, GPCPD1, VPS36, GFI1, SRSF5, ZNF548, NAA16,
ZMAT1, RP11-397J20.1, CCDC14, USP20, ZBTB14, ACSS1, SLC25A46, NR2C1, EPM2AIP1, CCNT2, PTGR3, FNBP4, TOP2B, HMGN4, BTN3A3, CD3E, CSN1S1, RPL7, PAXBP1, HNRNPD, TTC32, AKAP17A, TRAV2, MBTD1, GLCCI1,
HMGN1, DENND2D, ADORA2A, GORAB, ACTR2, ITK, VCPKMT, MTRF1, RASA2, ENTPD4, TRAF3IP3, CAPZA1, KYAT3, TATDN2, KAT2B, MSL1, ERMN, SLAIN1, FYB1, SEPTIN6, PDE7A, CDC16, RPS24, CNOT8, TBC1D10C,
IFI16, ABCA7, TRBV12-3, ANKRD10, EMB, HMGB1, ERCC5, SNRNP200, RASSF5, PABIR2, ANO9, ZFP62, TRAV18, RP11-835E18.4, SMC4, PPP2R5A, WDR82, PTPN2, TASOR, ARF6, CBFB, RPS3A, MAGEE1, KRT17P1, OGA,
GTF3A, CYP2R1, RPS23, TRBC2, CEPT1, AKR1D1P1, LUC7L, ZBTB26, CELF1, UBXN4, RPL39, WDR33, TMX3, SOCS4, NLRP1, DDX17, WDR75, ARHGAP4, RBM11, SIRPG, RP11-712C19.1, NAP1L3, PABPC1P7, TRBV6-3, METTL3,
HNRNPA3, RPS7, ZNF83, NFATC2IP, BTN3A1, VAMP4, BTAF1, SREK1, RPL6, VPS39, WTAP, CD3D, ZNF700, BRD7, AL592183.1, UBA3, NOL11, SP3, RPL26, PDS5A, CHD1, USP15, LIG4, ARHGEF1, MS4A3,
KRT31, PPM1M, SRSF7, RYBP, FGFR1OP2, NUDT21, ZBTB11, SYNGAP1, ZBTB44, PCNP, TSLIG3B, SLC27A6, ZDHHC17, ZNF12, MIGA2, THUMPD1, TUBGCP6, BICDL1, RBBP6, CARMIL2, DHX15, ANKRA2, ERAP2, VPS54, FBXO3
